Relations of Homo sapiens SUSD3 in curated interaction databases, through Pathway Commons

SUSD3 interacts with ANKRD46 (IntAct/BioGRID) [PMID 32296183]; APP (BioGRID) [PMID 21244100, 21832049]; ASGR1 (IntAct/BioGRID) [PMID 32296183]; ATP6V0C (IntAct/BioGRID) [PMID 32296183]; BCL2L2 (IntAct/BioGRID) [PMID 32296183]; BCL2L2-PABPN1 (IntAct/BioGRID) [PMID 32296183]; CALML3 (IntAct/BioGRID) [PMID 26186194, 28514442]; CD207 (IntAct/BioGRID) [PMID 26186194, 28514442, 33961781]; CGRRF1 (IntAct/BioGRID) [PMID 32296183]; CLDN19 (IntAct/BioGRID) [PMID 32296183]; CLDN23 (IntAct/BioGRID) [PMID 32296183]; CLEC7A (IntAct/BioGRID) [PMID 32296183]; CNIH3 (IntAct/BioGRID) [PMID 32296183]; CXCL9 (IntAct/BioGRID) [PMID 32296183]; EDDM3B (IntAct/BioGRID) [PMID 32296183]; EVPL (IntAct/BioGRID) [PMID 26186194, 28514442, 33961781]; HHATL (IntAct/BioGRID) [PMID 32296183]; IGHG1 (IntAct) [PMID 28514442]; IGHG2 (IntAct) [PMID 28514442]; IGLL5 (IntAct/BioGRID) [PMID 26186194, 28514442, 33961781]; IVL (IntAct/BioGRID) [PMID 26186194, 28514442, 33961781]; KLK10 (IntAct/BioGRID) [PMID 26186194, 28514442]; KTN1 (IntAct/BioGRID) [PMID 32296183]; OLFM4 (IntAct/BioGRID) [PMID 32296183]; PLP1 (IntAct/BioGRID) [PMID 32296183].
SUSD3 interacts with PPL (IntAct/BioGRID) [PMID 26186194, 28514442, 33961781]; PPP2R5A (BioGRID) [PMID 26186194, 28514442, 33961781]; PPP2R5B (BioGRID) [PMID 26186194, 28514442, 33961781]; RPRM (IntAct/BioGRID) [PMID 32296183]; S100A7 (BioGRID) [PMID 26186194]; S100A7A (IntAct/BioGRID) [PMID 26186194, 28514442, 33961781]; S100A9 (IntAct/BioGRID) [PMID 28514442, 33961781]; SBSN (IntAct/BioGRID) [PMID 26186194, 28514442, 33961781]; SCGB1D1 (IntAct/BioGRID) [PMID 26186194, 28514442]; SCGB2A1 (IntAct/BioGRID) [PMID 26186194, 28514442, 33961781]; SEC22A (IntAct/BioGRID) [PMID 32296183]; SERPINB3 (IntAct/BioGRID) [PMID 26186194, 28514442, 33961781]; SERPINB4 (IntAct/BioGRID) [PMID 26186194, 28514442, 33961781]; SMAGP (IntAct/BioGRID) [PMID 32296183]; SMCO4 (IntAct/BioGRID) [PMID 32296183]; SNX11 (IntAct/BioGRID) [PMID 28514442, 33961781]; TMED8 (IntAct/BioGRID) [PMID 32296183]; TMEM11 (IntAct/BioGRID) [PMID 32296183]; TMEM147 (IntAct/BioGRID) [PMID 32296183]; TMEM182 (IntAct/BioGRID) [PMID 32296183]; TMEM47 (IntAct/BioGRID) [PMID 32296183]; TMEM51 (IntAct/BioGRID) [PMID 26186194, 28514442]; TMEM98 (IntAct/BioGRID) [PMID 32296183]; TMPRSS4 (IntAct/BioGRID) [PMID 32296183]; TRIM29 (IntAct/BioGRID) [PMID 26186194, 28514442, 33961781].
SUSD3 interacts with TYMP (IntAct/BioGRID) [PMID 26186194, 28514442, 33961781].